Organism: Homo sapiens
Source: DISEASES (Jensen lab), knowledge channel; confidence from 1 to 5

Genes annotated directly: confidence 5, MedlinePlus (52):
ACTC1, ACTN2, BAG3, BAG5, CALR3, CSRP3, CTNNA3, DES, DMD, DSC2, DSG2, DSP, DTNA, FLII, FLNC, HCN4, JPH2, JUP, LDB3, LMNA, LMOD2, MIB1, MYBPC3, MYH7, MYL2,
MYL3, MYLK3, MYOZ2, MYZAP, NEXN, NRAP, PKP2, PLEKHM2, PLN, PPA2, PRDM16, PRKAG2, RBM20, RPL3L, RYR2, TAFAZZIN, TBX20, TCAP, TGFB3, TMEM43, TNNC1, TNNI3, TNNI3K, TNNT2, TPM1,
TTN, VCL

Genes annotated directly: confidence 5, MedlinePlus | confidence 4, UniProtKB-KW (12):
CAV3 KCNE1 KCNJ2 KCNQ1 SNTA1 KCNJ5 AKAP9 KCNH2 CALM1 CALM2 SCN4B SCN5A

Genes annotated directly: confidence 4, UniProtKB-KW (4):
- ANK2 (ankyrin 2)
- CACNA1C (calcium voltage-gated channel subunit alpha1 C)
- CALM3 (calmodulin 3)
- KCNE2 (potassium voltage-gated channel subfamily E regulatory subunit 2)

Further genes annotated to more specific terms (2):
ACAD9, DNAJC19

Term: intrinsic cardiomyopathy
A cardiomyopathy that is characterized as weakness in the muscle of the heart that is not due to an identifiable external cause.
Identifier: DOID:0060036
Parent terms: is a cardiomyopathy
Child terms with annotated genes: arrhythmogenic right ventricular cardiomyopathy (13); left ventricular noncompaction (13); hypertrophic cardiomyopathy (20); dilated cardiomyopathy (31); long QT syndrome (16); restrictive cardiomyopathy (5)
